Organism: Rattus norvegicus
Source: Rat Genome Database disease ontology annotations
Evidence codes: ISO sequence orthology

Genes annotated directly (1):
- Vps16 (VPS16 core subunit of CORVET and HOPS complexes): ISO from OMIM; ISO from ClinVar PMID:16199547

Disease: dystonia 30
A dystonia characterized by the onset of symptoms in the first decades of life, with oromandibular, cervical, bulbar, or upper limb dystonia, and usually show slow progression to generalized dystonia. Some patients may lose ambulation and have neurocognitive impairment, including mild intellectual disability or psychiatric manifestations with has material basis in heterozygous mutation in the VPS16 gene on chromosome 20p13.
Identifier: DOID:0060937
Synonyms: DYT30; VPS16-associated disorder; VPS16-related condition
Parent terms: is a autosomal dominant disease; is a dystonia
